Early endosome membrane
Homo sapiens, Enrichr library Jensen COMPARTMENTS

Set type: proteins located in a subcellular compartment
Resource: http://compartments.jensenlab.org/

Genes (111):
WASHC2C, CLCN3, SNX8, SLC9A6, RAB5C, MTMR2, HLA-B, APPL1, CLVS1, SNX4, REP15, MMGT1, EPS15, KREMEN2, TMEM163, PI4K2A, KCNH1, VPS33B, ZFYVE9, CLVS2, WASH4P, EPHA4, SNX21, SNX2, NTRK1,
ZFYVE28, RAC1, SNX20, WASHC2A, MARCHF1, DKK1, MARCHF8, RAB14, SYNDIG1, FCGR1BP, WLS, OCRL, FGD2, SNX27, SNX1, HLA-F, STAM, FCGR1A, LAMP5, VAMP8, EHD1, WASH6P, HLA-C, CD8B, EPHB1,
RAB5A, LLGL1, DNAJC13, VAC14, SH3GL3, HGS, RAB5B, CLCN4, CAV1, STAM2, RBSN, SNX19, RAB21, LRP6, HLA-G, HPS6, RAB11FIP5, FIG4, PLEKHF2, ANXA1, MTMR4, EPHA8, SNX13, HSD17B6, KIF16B,
INPP5B, TMEM184A, LDLRAD4, B2M, TICAM2, TMEM165, SH3GL1, HLA-A, KIAA0319, PLA2G4B, CFTR, EGFR, HLA-E, WNT3A, APPL2, EEA1, PML, PMEPA1, SNX3, RUFY1, SNX16, CLIP3, TMEM9B, SNX5, SNX6,
INPP5F, PIKFYVE, MARCHF3, CD207, RCC2, ABCA7, EHD4, BOK, ZFYVE16, FZD5, ATP9A
